Organism: Homo sapiens
Source: Enrichr library Rummagene signatures
Set type: gene sets mined from supplementary tables of open-access papers
Resource: https://rummagene.com/

Labelled down (19):
- ADAMTS12 (ADAM metallopeptidase with thrombospondin type 1 motif 12)
- ANGPT1 (angiopoietin 1)
- BBS4 (Bardet-Biedl syndrome 4)
- BTG2 (BTG anti-proliferation factor 2)
- COL5A2 (collagen type V alpha 2 chain)
- DECR1 (2,4-dienoyl-CoA reductase 1)
- FGF7 (fibroblast growth factor 7)
- GJA1 (gap junction protein alpha 1)
- HDAC1 (histone deacetylase 1)
- HMGB1 (high mobility group box 1)
- HMOX1 (heme oxygenase 1)
- ITGA7 (integrin subunit alpha 7)
- KCNB1 (potassium voltage-gated channel subfamily B member 1)
- LOXL3 (lysyl oxidase like 3)
- NCOA5 (nuclear receptor coactivator 5)
- PCCB (propionyl-CoA carboxylase subunit beta)
- SDC1 (syndecan 1)
- SRSF6 (serine and arginine rich splicing factor 6)
- TOB1 (transducer of ERBB2, 1)

Set: PMC9538974-JCB 202111137 TableS3.xlsx-AD16 EX527 Down Genes GO BP-Unnamed 64
Study: PMC9538974
